Set: abnormal kidney development
Species: Mus musculus (genes given as human orthologs)
Database: Harmonizome dataset MPO Gene-Phenotype Associations
Description: any anomaly in the differentiation of the paired organs responsible for urine secretion (Mammalian Phenotype Ontology, MP_0000527)
Link: http://www.informatics.jax.org/searches/Phat.cgi?id=MP:0000527
Set type: phenotype
Association: gene-phenotype associations from phenotyping studies of knockout mice
Measurement: association by various assays depending on phenotype

Genes (82):
ARL3 DLG1 SIX1 EMX2 FGF10 CBS NPNT GRIP1 GDNF KIF26B RSPO2 VEGFA MYCN JMJD6 RDH10 LGR4 RET CDKN1C PLXNB1 ILK ITGA8 EYA1 AMER1 BDKRB2 TRPS1
PTGS2 LAMA5 CDH6 STK36 MMP14 GPC3 TCF21 WNT4 DCHS1 SALL1 PARVA NMNAT2 BMP7 LAMC1 BMP4 AXIN1 GFRA1 BICC1 LHX1 CTNNBIP1 PEX5 CITED2 SIX2 TWSG1 FRAS1
PBX1 FGFRL1 GNAS GREM1 GALC CDH4 NF1 PAX2 FGF7 MAFB WNT11 FREM1 SLIT2 HS2ST1 BAG6 POU3F3 GDF11 WNT9B LRP4 SLC19A1 XDH SPRY1 FGFR2 BCL2 PTRH2
WT1 OSR1 FOXD1 FOXC1 IGF2BP1 FAT4 AGTR2
